Organism: Macaca mulatta
Source: Gene Ontology annotations
Aspect: molecular function
Evidence codes: IBA biological aspect of ancestor; IEA electronic annotation

Genes annotated directly: enables, IEA (37):
- ABCD2 (ATP binding cassette subfamily D member 2)
- ABCC3 (ATP binding cassette subfamily C member 3)
- ABCC10 (ATP binding cassette subfamily C member 10)
- ABCD1 (ATP binding cassette subfamily D member 1)
- ABCB9 (ATP binding cassette subfamily B member 9)
- ABCB8 (ATP binding cassette subfamily B member 8)
- ABCG5 (ATP binding cassette subfamily G member 5)
- ABCB7 (ATP binding cassette subfamily B member 7)
- ABCC1 (ATP binding cassette subfamily C member 1)
- ABCG2 (ATP binding cassette subfamily G member 2)
- ABCA9 (ATP binding cassette subfamily A member 9)
- ABCA3 (ATP binding cassette subfamily A member 3)
- ABCC2 (ATP binding cassette subfamily C member 2)
- ABCC13 (ATP binding cassette subfamily C member 13)
- ABCA2 (ATP binding cassette subfamily A member 2)
- ABCD4 (ATP binding cassette subfamily D member 4)
- ABCB4 (ATP binding cassette subfamily B member 4)
- ABCB1 (ATP binding cassette subfamily B member 1)
- ABCA13 (ATP binding cassette subfamily A member 13)
- ABCA1 (ATP binding cassette subfamily A member 1)
- TAP1
- ABCB11 (ATP binding cassette subfamily B member 11)
- TAP2
- ABCG1 (ATP binding cassette subfamily G member 1)
- ABCA12 (ATP binding cassette subfamily A member 12)
- ABCD3 (ATP binding cassette subfamily D member 3)
- ABCA7 (ATP binding cassette subfamily A member 7)
- ABCA4 (ATP binding cassette subfamily A member 4)
- ABCB6 (ATP binding cassette subfamily B member 6)
- ABCA8 (ATP binding cassette subfamily A member 8)
- ABCB5 (ATP binding cassette subfamily B member 5)
- ABCG8 (ATP binding cassette subfamily G member 8)
- ABCG4 (ATP binding cassette subfamily G member 4)
- ABCA5 (ATP binding cassette subfamily A member 5)
- ABCA6 (ATP binding cassette subfamily A member 6)
- MAMU-DOB (major histocompatibility complex, class II, DO beta)
- ATG9A (autophagy related 9A)

Genes annotated directly: enables, IEA; IBA (5):
ABCC5, ABCB10, ABCC4, ABCC9, ABCC8

Genes annotated directly: enables, IBA; IEA (5):
CFTR, ABCC6, PSMB8, ABCC12, ABCC11

Further genes annotated to more specific terms (5):
ATP13A2 ATP13A3 LMBRD1 RALBP1 SLC36A1

GO term: ABC-type transporter activity
Primary active transporter characterized by two nucleotide-binding domains and two transmembrane domains. Uses the energy generated from ATP hydrolysis to drive the transport of a substance across a membrane.
Identifier: GO:0140359
Synonyms: ABC transporter; ABC-type efflux permease activity; ABC-type efflux porter activity; ABC-type transmembrane transporter activity; ABC-type uptake permease activity; ATP binding cassette transporter
Parent terms: is a ATPase-coupled transmembrane transporter activity
Child terms with annotated genes: ABC-type xenobiotic transporter activity (14); ABC-type polyamine transporter activity (2); ABC-type vitamin B12 transporter activity (2); ABC-type oligopeptide transporter activity (1); ABC-type glutathione S-conjugate transporter activity (8); ABC-type bile acid transporter activity (3); ABC-type heme transporter activity (2); ABC-type peptide transporter activity (5); ABC-type fatty-acyl-CoA transporter activity (1); ABC-type sterol transporter activity (2); ABC-type alkanesulfonate transporter transporter activity (1); ABC-type iron-sulfur cluster transporter activity (1)
